# PMC6547541-13059 2019 1713 MOESM2 ESM.xlsx-PageRank DN-Unnamed 80

Organism: Homo sapiens
Source: Enrichr library Rummagene signatures
Set type: gene sets mined from supplementary tables of open-access papers
Resource: https://rummagene.com/

Labelled down (37):
KLF6, MAML1, MAVS, NCOA2, NEDD4L, NSD3, PNRC1, PPRC1, PTK2B, RNF40, S1PR1, SAMHD1, SCRT1, SIRT6, SLC9A1, SMAD1, SMAD6, SMARCA2, SMARCB1, SMARCD1, SMO, SRPK1, TAF8, TCF7L1, TEAD4,
TFAM, TGIF2, TICAM1, TNIP2, TOB2, TOP1, TP53INP1, TRADD, TSPAN8, VTN, WWC1, XRCC6

Study: PMC6547541
